Organism: Homo sapiens
Source: DisGeNET, all sources
Class: Disease or Syndrome

Score below 0.1, mostly text-mined (6):
CSF3, GFAP, ICAM1, CXCL8, CCL11, VCAM1

Disease: Chronic lymphocytic inflammation with pontine perivascular enhancement responsive to steroids
UMLS: C3854437
